GO term: negative regulation of retinoic acid biosynthetic process
Species: Mus musculus
Database: Gene Ontology annotations
Description: Any process that stops, prevents or reduces the frequency, rate or extent of retinoic acid biosynthetic process.
Identifier: GO:1900053
Synonyms: down regulation of retinoic acid anabolic process; down-regulation of retinoic acid anabolic process; downregulation of retinoic acid anabolic process; inhibition of retinoic acid anabolic process; negative regulation of retinoic acid anabolic process
Parent terms: is a negative regulation of hormone metabolic process; is a negative regulation of isoprenoid metabolic process; is a negative regulation of vitamin metabolic process; is a negative regulation of lipid biosynthetic process; is a regulation of retinoic acid biosynthetic process
Regulates: negatively regulates retinoic acid biosynthetic process
Aspect: biological process
Evidence codes: IEA electronic annotation; ISO sequence orthology; ISS sequence or structural similarity

Genes annotated directly (1):
- Prmt3 (protein arginine N-methyltransferase 3): involved in, ISS; IEA; ISO
